Memory Disorders
Homo sapiens, Enrichr library GeDiPNet 2023

Set type: genes associated with a disease
Resource: http://gedipnet.bicnirrh.res.in/

Genes (44):
IL1B, SPHK2, KL, CALY, REL, GIT1, CHRM1, CHD1, MDK, HTR6, SLC17A7, SYP, CHRNA7, POFUT3, PNOC, DRD2, MIF, HRH3, IGF2, LNPEP, BCL2, ACHE, SLC6A4, HTR1A, NPY,
SLC6A3, STAT3, COMT, SIGMAR1, HTR7, GRPR, INS, AKAP5, MAGI2, APP, HLA-DPB1, AVP, PSEN1, VEGFA, MAPT, NQO2, GABRA5, PRKN, SLC17A6
